Gene set: PMC2881026-1471-2164-11-292-S9.XLS-LPS-Human GeneName 1 IRF6
Species: Homo sapiens
Database: Enrichr library Rummagene transcription factors
Study: PMC2881026
Set type: gene sets mined from supplementary tables of open-access papers
Resource: https://rummagene.com/

Genes (194):
NT5DC2, MMP14, CD14, EPAS1, CD274, PSMB7, RAN, SRSF3, GBP3, TFRC, UBE2S, IGLL1, CCL23, RPS2, HMGN2, PDIA4, GAPDH, SDC2, LTB, SRSF1, CXCL5, PCLAF, CXCL2, HSPD1, CGB3,
ATP6V1B2, MGAT4A, CD44, IL1RAP, CCL8, CCL4L1, ATP1B1, MCM6, CCR7, CCL2, TNFAIP6, WFS1, TNFRSF13B, MS4A6E, CCDC50, HTRA1, PCNA, TNFAIP3, PSMB3, CGB7, H4C16, C1R, ATP6V0B, HSP90AB3P, RRM2,
POU2AF1, H4C15, TNFRSF18, IL1RN, SDF4, NDUFA7, IL1B, CCL3, ARG1, EMP1, LDHA, H4C9, CCL4, SEMA7A, ACSL1, PTPRJ, HCK, SHCBP1, PPIA, CCL4L2, FURIN, ACO1, LTA4H, PIM1, SOCS1,
IFITM3, TXNRD1, IDO1, H4C6, BIRC3, IFITM1, HSP90B1, HSPA5, CCL22, FTH1, PPBP, HIF1A, HNRNPA1L2, SDC1, CGB2, SLC2A14, PLAUR, E2F1, IL1R2, UBE2C, SOD2, VARS1, CTSL, H4C3, H4C1,
THBS1, ACTG1, H4C2, SOCS3, CCT4, GBA1, IGLL5, ATP5MC1, H4C5, TGM3, CD55, SAA2, SMPDL3A, CA4, DUT, SEC61G, CSF3, CCL15, UGCG, CTSV, H4C12, EIF4G1, PCDHGC3, SPP1, CEBPB,
NFKBIB, H4C11, CXCL1, EMILIN2, PAPSS2, CGB1, CGB5, H4C4, PSME2, DSC2, RGCC, IL1A, MS4A6A, GFPT1, NEK6, PKIB, ISG15, LHB, TXN, CCL3L3, SLC1A5, SERPINB2, CGB8, H4C8, HSP90B2P,
H3-3A, PCMT1, IL10RB, NPM1, TOP2A, SAA1, CXCL6, PIK3CD, PF4V1, CXCR4, H2BC13, HNRNPA2B1, CCL3L1, SMPDL3B, HK3, HNRNPA1, UPP1, NFKBIA, HSP90AB1, H3-5, PF4, S100A9, SLC2A3, JCHAIN, PIK3R5,
PSMB8, MS4A1, CXCL3, CFLAR, H4C14, MMP9, CCL18, NFKB2, RYK, SAMSN1, MS4A7, GBP2, H4C13, LYN, NPM3, APP, GBP1, HNRNPA1L3, CDIN1
